Drug targets in DrugBank (Homo sapiens), drug, status and target genes

Nandrolone phenpropionate (approved, illicit): AR
Nilutamide (approved): AR
Oxandrolone (approved): AR
Oxymetholone (approved, illicit): AR, NPPB
PF-06260414 (status not stated): AR
Phenothiazine (experimental): AR
RAD-140 (experimental): AR
S-23 (experimental): AR
S-3-(4-FLUOROPHENOXY)-2-HYDROXY-2-METHYL-N-[4-NITRO-3-(TRIFLUOROMETHYL)PHENYL]PROPANAMIDE (experimental): AR
Stanozolol (approved): AR
Testosterone propionate (approved, withdrawn): AR
Testosterone undecanoate (approved): AR
Tetrahydrogestrinone (experimental): AR
1,3-Propanediol (experimental): ARF1
Guanosine-3'-monophosphate-5'-diphosphate (experimental): ARF1
5'-Guanosine-Diphosphate-Monothiophosphate (experimental): ARF6, TGM3, RAB11A
2(S)-Amino-6-Boronohexanoic Acid (experimental): ARG1
DEHYDRO-2(S)-AMINO-6-BORONOHEXANOIC ACID (experimental): ARG1
Descarboxy-nor-N(Omega)-Hydroxy-L-Arginine (experimental): ARG1
Dinor-N(Omega)-Hydroxy-L-Arginine (experimental): ARG1
S-propylamine-L-cysteine (experimental): ARG1
S-{2-[Amino(Dihydroxy)-Lambda~4~-Sulfanyl]Ethyl}-D-Cysteine (experimental): ARG1
S-2-(Boronoethyl)-L-Cysteine (experimental): ARG2, ARG1
nor-NOHA (status not stated): ARG2, ARG1
(2S)-2-(3-bromophenyl)-3-(5-chloro-2-hydroxyphenyl)-1,3-thiazolidin-4-one (experimental): ARPC1B, ARPC4, ARPC5, ACTR3, ACTR2, ARPC2, ARPC3
N-[2-(2-methyl-1H-indol-3-yl)ethyl]thiophene-2-carboxamide (experimental): ARPC1B, ARPC4, ARPC5, ACTR3, ACTR2, ARPC2, ARPC3
2-Amino-3-Hydroxy-3-Phosphonooxy-Propionic Acid (experimental): ARSA
4-Nitrocatechol sulfate (experimental): ARSA
5-Bromonicotinamide (experimental): ART1
Ademetionine (approved, nutraceutical): AS3MT, MAT2A, CBS, AMD1, MAT1A, COMT, CMTR1, GNMT
Agmatine (experimental): ASIC3, CACNA1B, GRIN1, ADRA2C, NISCH, KCNJ1, CHRNA1
Argininosuccinate (experimental): ASL
Asparagine (approved, nutraceutical): ASNS, ASRGL1, SLC38A1, SLC1A5, NARS1, NARS2
5-monophosphate-9-beta-D-ribofuranosyl xanthine (experimental): ATIC, HPRT1
AICA ribonucleotide (experimental): ATIC
Acid yellow 54 free acid (experimental): ATIC
N-[4-([(2-Amino-4-oxo-1,4-dihydropyrido[3,2-d]pyrimidin-6-yl)methyl]{(2E)-3-[4-carbamoyl-1-(5-O-phosphono-beta-D-ribofuranosyl)-1H-imidazol-5-yl]-2-propenoyl}amino)benzoyl]-L-glutamic acid (experimental): ATIC
Pemetrexed (approved): ATIC, GART, TYMS, DHFR
Tetrahydrofolic acid (nutraceutical): ATIC, MTHFD2, MTR, MTHFR, FTCD, MTFMT, ALDH1L1, MTHFD1, SHMT1, SHMT2, AMT
2-Aminopropanedioic Acid (experimental): ATM
